Organism: Mus musculus
Source: Enrichr library ChEA 2022
Set type: target genes near binding peaks of a transcription factor in ChIP experiments
Resource: https://maayanlab.cloud/chea3/

Genes (1484):
A1cf, Aaas, Aamp, Aarsd1, Abca1, Abca13, Abca7, Abcb8, Abcc2, Abcd2, Abcg4, Abhd15, Abr, Abtb1, Abtb2, Acaca, Acbd4, Acly, Acmsd, Acot8, Acoxl, Acta2, Actr2, Actr3, Actrt2,
Acvr1b, Acyp2, Adam12, Adamtsl4, Adap2, Adat3, Adh4, Adh7, Adipoq, Adipor1, Adipor2, Adora2b, Adrb1, Adrb2, Adrm1, Afg3l2, Aftph, Agbl5, Agpat1, Aim2, Aire, Akap10, Akap14, Akap7, Akirin1,
Aktip, Alad, Aldh18a1, Aldh3a2, Aldh3b1, Alg9, Alkbh5, Alox12, Aloxe3, Alpk2, Alpk3, Alpl, Amt, Anapc1, Anapc11, Ankrd13d, Ankrd33b, Ankrd40, Ankrd45, Ankrd52, Ankrd9, Anks3, Ano6, Anp32e, Anxa2,
Anxa3, Anxa4, Ap1m2, Ap2b1, Ap4e1, Hap1, Aph1a, Apobec4, Arf1, Arhgap18, Arhgap25, Arhgap27, Arhgef11, Arhgef19, Arid3a, Arih1, Arih2, Arl14, Arl5b, Arrb2, Asah1, Asb3, Asb8, Asgr2, Aspg,
Aspn, Atad2, Atad5, Atf6, Atf7, Atl1, Atoh7, Atp1a4, Atp2b1, Atp6v0e2, Atp6v1c1, Atp6v1e2, Atp6v1f, Atp8b3, Atpaf2, Atrx, Aurkb, B3galnt1, B3gnt2, B3gnt3, B3gnt5, B3gnt7, B4galt3, Bace1, Bace2,
Bad, Bag2, Bahd1, Baiap2, Batf3, Bcas3, Bcdin3d, Bckdk, Bcl11a, Bet1, Bhlhe23, Bhlhe41, Bid, Bin1, Birc3, Birc5, Blk, Blmh, Blnk, Blvra, Bod1, Bok, Brd1, Brd4, Brf2,
Bspry, Btc, Btn2a2, Btnl9, Bub1b, C1qbp, C1qtnf1, C1qtnf3, C1rl, C3ar1, C4b, Cacna1s, Cacnb4, Cadm1, Cadps, Calml3, Calu, Camk1, Capn12, Capn2, Carm1, Casp4, Casp6, Casp8ap2, Casq1,
Casr, Cbx1, Cbx5, Cbx8, Ccdc17, Ccdc85b, Ccdc90b, Ccdc92, Ccl4, Ccr1, Cct4, Cd14, Cd247, Cd276, Cd28, Cd300c, Cd300e, Cd300lb, Cd3e, Cd40, Cd44, Cd47, Cd68, Cd86, Cd93,
Cdc123, Cdc14a, Cdc25a, Cdc25b, Cdc37, Cdc42, Cdc42se1, Cdc42se2, Cdc6, Cdca3, Cdcp1, Cdk17, Cdk2ap1, Cdk5r1, Cdk8, Cdkn1b, Cdkn3, Cdr2, Cdyl, Cebpb, Cebpe, Celsr2, Cep350, Cep68, Cep72,
Chadl, Chchd2, Chchd5, Chd2, Chd3, Chd7, Chia1, Chrna9, Chst5, Ciita, Cilp, Cimip2b, Cish, Ciz1, Ckmt2, Clasp1, Clcf1, Cldn11, Cldn4, Clec12b, Clec1a, Clec1b, Clec4d, Clmn, Cln8,
Clps, Cltc, Cnbp, Cnga3, Cnih4, Cnksr3, Cnn2, Cnot8, Cnpy2, Cntf, Cntnap1, Col1a1, Col23a1, Col27a1, Col7a1, Commd1, Commd6, Cops3, Cops4, Cops5, Copz1, Coq10b, Coq2, Coro1b, Coro2a,
Cox15, Cox16, Cpeb4, Cpsf4l, Cpsf6, Cpt1a, Cpvl, Cpxm1, Crbn, Creb3l2, Creld1, Crip3, Crygd, Cryzl1, Cs, Csad, Csf2, Csf2rb, Csf3r, Cstb, Ctbs, Ctdsp1, Ctrb1, Ctss, Cuedc2,
Cul9, Cux2, Cx3cr1, Cxcr1, Cxcr6, Cyb561, Cyb5r3, Cyfip2, Cpn1, Cyp2u1, Cyth1, Cyth4, Daam2, Dab2, Dab2ip, Dag1, Dapk3, Daxx, Dcaf7, Dcaf8, Dcps, Dcun1d2, Dcun1d5, Ddhd1, Ddr1,
Ddx17, Ddx27, Ddx4, Ddx56, Decr2, Degs1, Dek, Derl1, Dffa, Dgat1, Dgka, Dhrs2, Dhrs3, Dhrs7b, Dhx33, Dhx40, Dhx58, Diablo, Dio3, Diras1, Dlgap2, Dlgap4, Dmp1, Dmxl2, Dnajb12,
Dnajb6, Dnajc15, Dnajc28, Dnase1l2, Dnd1, Dnm3, Dnmt3a, Dock2, Dock8, Dpy19l4, Dqx1, Dram1, Dse, Dspp, Dtx3, Dusp12, Dusp18, Dusp28, Dvl2, Dync1i2, Dync1li1, Dynll1, Dynlrb1, Ecd, Ecm1,
Eed, Eepd1, Efcab5, Efna2, Egln3, Egr2, Ehbp1l1, Ehd1, Eid3, Eif1ad, Eif2ak3, Eif4a1, Eif4a3, Eif4ebp3, Eif4g1, Elavl1, Elfn2, Elmo2, Eml5, Eml6, Enah, Endog, Enpp3, Enpp4, Enpp5,
Enthd1, Entpd1, Entpd7, Ep300, Epc1, Epcam, Epdr1, Epha1, Ephb3, Eral1, Erbb3, Ercc4, Ercc8, Ermn, Ern1, Esr1, Esrrb, Esyt2, Etf1, Etv6, Evi2a, Evi5, Exd2, Exosc1, Extl2,
F10, F12, F3, F5, Fa2h, Fabp2, Fabp6, Fabp7, Fads1, Fam117a, Fam131c, Fam167a, Fam174a, Fam53a, Fance, Fancg, Fancl, Fars2, Fas, Fau, Fbln5, Fbp1, Fbxl20, Fbxl5, Fbxo22,
Fbxo27, Fbxo4, Fbxo48, Fbxw10, Fbxw11, Fbxw7, Fcf1, Fcrlb, Fen1, Fgf10, Fgf6, Fgfbp3, Fhdc1, Flcn, Flot2, Fmnl1, Fmnl2, Fmnl3, Fnip2, Fosl1, Foxd3, Foxd4, Foxp1, Frat1, Fscn2,
Fthl17e, Fxr2, Fzd7, G0s2, G6pc3, Gab2, Gadd45a, Gadd45b, Gadd45g, Galnt6, Gapdh, Gas2l2, Gas7, Gbgt1, Gchfr, Gcnt1, Gdf11, Gdf3, Gdi2, Gemin8, Gfm1, Gfra4, Gga1, Ggnbp2, Ggt6,
Ghrl, Gimap4, Gipc3, Gja10, Gkap1, Glce, Gli2, Gli3, Glis2, Glis3, Glo1, Gmppb, Gna11, Gna12, Gnai3, Gnat2, Gnaz, Gne, Gng11, Gng13, Gng3, Gnpda1, Gnptab, Golm1, Golph3l,
Gon4l, Got1l1, Gp5, Gpbar1, Gpm6b, Gpnmb, Gpr137, Gpr150, Gpr25, Gprc5c, Gprin1, Gpx7, Grb10, Grhl3, Grin2c, Grin3b, Grina, Grm4, Grm8, Gsdma, Gsdmd, Gstk1, Gtf2e2, Gtf2i, Gtf2ird1,
Gtf3c5, Gtpbp4, Gxylt1, Haao, Hao1, Ppox, Hdac4, Heatr6, Helb, Herc4, Hes5, Hes7, Hexim1, Hexim2, Hhatl, Hhex, Hipk1, Hjurp, Hk1, Hkdc1, Hmg20b, Hmgcs2, Hnrnpf, Hormad2, Hoxb9,
Hsd17b2, Hsd17b3, Hsdl2, Hsp90b1, Hvcn1, Icam2, Id2, Idi1, Ifnar1, Ifrd2, Ift54, Igfbp6, Ighmbp2, Igsf3, Igsf8, Igsf9, Ikbip, Ikzf1, Ikzf3, Il10, Il15ra, Il17b, Il17re, Il21, Il3,
Il31ra, Il6st, Ildr2, Ing1, Ing3, Inpp4a, Inpp5k, Insig1, Insig2, Ip6k1, Ipcef1, Ipp, Iqcc, Irak2, Islr2, Itfg2, Itga5, Itga7, Itga8, Itgb2, Itln1, Itpkb, Itsn1, Jak3, Jmjd7,
Jmjd8, Josd1, Jph2, Junb, Kank3, Kcnab3, Kcne2, Kcng3, Kcnh4, Kcnj2, Kcnj6, Kcnj9, Kcnmb4, Kctd7, Kdm6b, Kif1b, Klf6, Klhdc8a, Klhdc9, Klhl38, Kng1, Kpna3, Kpna4, Krr1, Krt12,
Krt80, Ksr1, Lag3, Lancl2, Lcn2, Lcp2, Ldb1, Ldlrad3, Ldlrap1, Lekr1, Lgals3bp, Lgals9, Lgr4, Lhx1, Lhx4, Lhx9, Lilrb4a, Limd1, Lime1, Lin28a, Lingo3, Liph, Llph, Lman2l, Lmbr1l,
Lmod3, Lox, Lpar6, Lrch1, Lrch3, Lrp12, Lrrc10, Lrrc25, Lrrc3, Lrrc43, Lrrc46, Lsm12, Lta4h, Ltbp2, Ltbp3, Ly6e, Ly96, Lyzl4, Lyzl6, Mafg, Man1b1, Manbal, Map2k4, Map3k1, Map3k3,
Map3k8, Gck, Map4k2, Mapk7, Mapkapk5, Mapre3, Mars2, Matk, Matn3, Max, Mbd2, Mbd6, Mcat, Mdfic, Mdm2, Mdn1, Med11, Med15, Med18, Med20, Med23, Med24, Med26, Med30, Med6, Med9,
Meis1, Melk, Mertk, Met, Metrnl, Mex3b, Mgat5, Mgll, Mgrn1, Mib1, Micall1, Mif4gd, Mip, Mis12, Mixl1, Mllt10, Mlst8, Mlxip, Mmd2, Mmp12, Mmp13, Mmp19, Mmp27, Mmp28, Mmp8,
Mnat1, Mnt, Mon2, Morf4l1, Mpg, Mpo, Mppe1, Mpv17l2, Mpz, Mrc1, Mrpl11, Mrpl13, Mrpl28, Mrpl33, Mrpl55, Mrps12, Mrps18a, Mrps21, Mms19, Ms4a7, Mst1r, Psap, Mthfd1l, Mtmr3, Mtmr4,
Mtmr6, Mto1, Mtrf1l, Muc20, Mxd3, Mxi1, Mxra7, Myb, Myef2, Myh11, Myh9, Myl6, Myo1c, Myo1e, Myo1g, Myo5a, Myoc, Myof, Naca, Naglu, Nags, Nap1l1, Ncan, Ncf4, Nckap1l, Nckipsd,
Ncor2, Ndrg1, Ndrg4, Ndst1, Ndufa11, Ndufaf2, Ndufv3, Nedd4l, Nenf, Neu2, Neurl4, Neurod4, Nfe2, Nfkbil1, Nfyb, Nfyc, Ngef, Nhlrc2, Ninj1, Nipal1, Nipbl, Nit2, Nlrp3, Nlrp5, Nme4,
Nme6, Nod2, Nol7, Nos2, Notch1, Npas2, Npas4, Npff, Npffr1, Nphs2, Nploc4, Cnp, Nprl3, Nqo2, Nr1i2, Nr3c1, Nr4a1, Nr4a3, Tec, Sf1, Nrap, Nrarp, Nrgn, Nrn1l, Nsdhl, Nsf,
Nsmce1, Ntrk1, Nubp1, Nudc, Nudt17, Nup155, Nup50, Nxn, Oas2, Ogdh, Ogfod2, Ogfrl1, Oit3, Oosp1, Oplah, Os9, Osbp, Osbpl8, Osm, Otop3, Otud6b, Otx2, Oxr1, Oxtr, P4ha1,
Pabpc1l, Padi4, Pak2, Palm, Pam, Papln, Pag1, Parvg, Pcbp1, Pcbp2, Pcdhga5, Pcdhgb2, Pcdhgc4, Pck1, Pcmtd1, Pcolce, Pcsk1, Pcsk7, Pdc, Pdf, Pdhb, Pdia2, Pdrg1, Pdxp, Pdzd9,
Pecam1, Pef1, Peli1, Pelp1, Pepf, Per1, Pex10, Pex12, Pex19, Pex7, Pgam1, Pggt1b, Pglyrp4, Pgm5, Phf11, Phf12, Phf19, Phf21a, Phgdh, Phlda1, Phospho1, Pi15, Picalm, Pigb, Pigm,
Pigq, Pik3cg, Pik3r6, Pim3, Pip5k1c, Pirb, Pitpna, Pkd2l2, Pkdcc, Pkp2, Pla2g2e, Pla2g2f, Pla2g3, Pla2g6, Plag1, Plcb2, Plcb3, Plcd3, Pld1, Plek, Plekhg1, Plekhg3, Plekhh1, Plk2, Plscr2,
Plxdc2, Plxna2, Plxnb2, Plxnd1, Pm20d1, Pmaip1, Pmp2, Pnpla6, Pnpo, Pofut4, Pole, Polg2, Polr1e, Polr2a, Polr2e, Polr2g, Polr2h, Polr3b, Polr3h, Pomp, Pon2, Ppa1, Ppfia4, Ppia, Ppil1,
Ppil2, Ppil6, Ppp1r11, Ppp1r3g, Ppp2r3c, Ppp3r1, Pprc1, Ppt1, Prdm1, Prdm12, Prdx3, Prkag1, Prkar1a, Prkar1b, Prkar2b, Prmt2, Prnd, Proc, Prpsap2, Prr13, Prr15l, Prrt3, Prss23, Prss41, Psmc3,
Psmc3ip, Psmd5, Psmd9, Psme4, Ptges3, Ptgis, Ptms, Ptpn12, Ptpn23, Ptprc, Ptprj, Pttg1, Ptx3, Purb, Pxk, Tns1, Pygo1, Qsox2, Qtgal, Qtrt1, Rab17, Rab20, Rab36, Rab37, Rab3d,
Rab3il1, Rab8a, Rac2, Rad21, Rad54b, Raet1e, Ralgps1, Ramp1, Ranbp6, Rap1b, Rapgef6, Rapsn, Rasa3, Rasgrp1, Rasgrp2, Rb1cc1, Rbm33, Rbm39, Rbm4, Rbm44, Rbms2, Rbmxl2, Rc3h2, Rce1, Rd3,
Rdh11, Pan2, Rela, Rffl, Rfx8, Rgs1, Rgs13, Rgs19, Rgs2, Rgs7bp, Rgs9, Rhbdf2, Rhbdl1, Rhoh, Rhoj, Rhot2, Ripk2, Ripply3, Rnase13, Rnaseh2b, Rnasek, Rnasel, Rnd1, Rnf123, Rnf125,
Rnf130, Rnf149, Rnf166, Rnf185, Rnf187, Rnf25, Rnf6, Rnf8, Rnft1, Rock2, Ror1, Rpe, Rpf2, Rph3a, Rpl31, Rpl36al, Rpl3l, Rpl6, Rpn1, Rprd1b, Rprd2, Rps24, Rps27a, Rps6kb1, Rps6kb2,
Rrh, Rrp1, Rrp12, Rrs1, Rsbn1, Rsl1d1, Rsph4a, Rspo1, Rsu1, Rtn3, Rtn4, Rtp2, Rufy4, Ryk, S100a9, Sack1f, Sacs, Samd12, Samd9l, Sardh, Saxo6, Scamp4, Scamp5, Cd36, Scpep1,
Sctr, Scyl2, Sdcbp, Sdf2, Sdhb, Sec14l5, Sec16a, Seh1l, Sell, Sema3g, Sema4a, Semg1, Senp2, Sla, Serpina10, Serpina9, Serpinb10, Serpinb2, Serpinb5, Spic, Serpinb7, Serpinb9, Serpinc1, Serpini1, Sestd1,
Set, Sf3b4, Sgcg, Sgk3, Sgpp1, Sgtb, Sh2b2, Sh2d2a, Sh3bp5l, Sh3pxd2b, Sharpin, Shc2, Shd, Shisa5, Shkbp1, Shpk, Shroom1, Sik2, Siral2, Six1, Slain1, Slamf9, Slc16a13, Slc1a2, Slc1a4,
Slc20a1, Slc22a15, Slc22a17, Slc25a12, Slc25a17, Slc25a19, Slc25a24, Slc25a3, Slc25a35, Slc25a45, Slc2a8, Slc30a2, Slc35a3, Slc35b1, Slc35e4, Slc35f2, Slc35f4, Slc38a2, Slc38a4, Slc39a13, Slc46a2, Slc46a3, Slc48a1, Slc4a9, Slc61a1,
Slc6a4, Slc6a9, Slfn5, Smarcc2, Smcr8, Smndc1, Smtn, Smtnl1, Snrnp27, Snrpc, Sntb1, Snx11, Snx15, Snx17, Snx24, Snx32, Snx6, Soat2, Socs6, Son, Xdh, Sp1, Sp140, Sp3, Spag1,
Spag7, Spata7, Spatc1, Spint4, Spire2, Spryd3, Srm, Srpk2, Srrm2, Ssh2, Sst, St6galnac5, St7, Stambpl1, Stard3, Stat4, Stat6, Stbd1, Stk11, Stk17b, Stoml2, Stox2, Stx11, Stx12, Stxbp1,
Sulf2, Sumo3, Supt5, Syngr1, Synpo2l, Syt11, Tab1, Tacr2, Taf15, Taf1b, Taf3, Tagln2, Taok1, Tatdn2, Tatdn3, Tax1bp3, Tbc1d2, Tbc1d8, Tbc1d9b, Tbrg4, Tbxas1, Tcea1, Tcf25, Tcirg1, Tdrd7,
Tdrd9, Tead3, Tekt3, Tekt5, Tes, Tet1, Tex11, Tex14, Tfpi2, Tfrc, Tgfbr1, Tgif1, Thada, Thap4, Thoc5, Thra, Thumpd3, Ticam2, Tigd4, Timm13, Timm44, Timm8b, Tjp3, Tlx2, Tm4sf5,
Tmbim6, Tmc6, Tmc8, Tmcc3, Tmed10, Tmed4, Tmed6, Tmem106c, Tmem11, Tmem14c, Tmem150a, Tmem150b, Tmem184b, Tmem19, Tmem201, Tmem212, Tmem214, Tmem218, Tmem220, Tmem25, Tmem65, Tmem67, Tmem71, Tmem88, Tmigd1,
Tmprss9, Tnfaip3, Tnfaip8, Tnfrsf11a, Tnfrsf19, Tnfsf13, Tnfsfm13, Tnip1, Tnip2, Tnip3, Tnrc6b, Tnrc6c, Tnxb, Tob1, Tob2, Tomm20, Tomm20l, Top2a, Tppp, Traf7, Tram1, Tram2, Trappc3, Trappc5, Trappc9,
Trdmt1, Trex2, Trib1, Trim14, Trim16, Trim17, Trim29, Trim38, Trim41, Trim8, Triobp, Trip11, Trpm2, Trpv2, Tsfm, Tsn, Tspan10, Tspan15, Tspan3, Tspo, Ttc24, Ttc28, Ttc33, Ttc34, Ttc39a,
Ttc39c, Ttl, Ttll1, Tuba1a, Tuba1c, Tubb2a, Tubd1, Tubgcp6, Twf2, Txn2, Txndc8, Txnrd3, Tyw2, Uap1, Ubb, Ube2b, Ube2d1, Ube2g2, Ube2h, Ube2n, Ube2o, Ublcp1, Ubtd1, Ubxn1, Ufc1,
Uggt1, Ugp2, Ugt1a1, Ugt1a10, Ugt1a9, Unc5a, Unk, Upk2, Uqcr10, Usf1, Usp17lc, Usp18, Usp21, Usp22, Usp36, Usp40, Usp48, Usp7, Utp23, Utp6, Uty, Uxs1, Vegfc, Vim, Vma12,
Vps13a, Vps25, Vps26a, Vps28, Vps37c, Vps41, Vps53, Vps54, Vrk2, Vsig8, Vti1b, Vwa3a, Wbp2, Wdr18, Wdr24, Wdr36, Wdr37, Wdr89, Wee1, Wipf2, Wipi1, Wnt11, Wnt2b, Wwp1, Xbp1,
Xpo5, Xrcc5, Xtbd1, Yaf2, Ybx1, Ykt6, Ypel2, Ythdf2, Zan, Zap70, Zbtb2, Zbtb8os, Zc3h12c, Zc3h13, Zc3h3, Zc3hav1, Zfat, Zfp62, Zfp64, Zfp91, Zfr2, Zmiz2, Zmynd15, Zmynd8, Znrf2,
Znrf3, Zp3, Zpbp, Zscan2, Zscan20, Zzef1

Gene list: CEBPB 20513432 ChIP-Seq MACROPHAGES Mouse
Study: PMID:20513432
